# ceramide glucosyltransferase activity

Organism: Macaca mulatta
Source: Gene Ontology annotations
Aspect: molecular function
Evidence codes: IBA biological aspect of ancestor; IEA electronic annotation

Catalysis of the reaction: an N-acylsphing-4-enine + UDP-alpha-D-glucose = a beta-D-glucosyl-(1<->1')-N-acylsphing-4-enine + H+ + UDP.

Genes annotated directly (1):
- UGCG (UDP-glucose ceramide glucosyltransferase): enables, IBA; IEA

Identifier: GO:0008120
Parent terms: is a UDP-glucosyltransferase activity
